Gene list: p75NTR Regulates Axonogenesis R-HSA-193697
Species: Homo sapiens
Database: Enrichr library Reactome 2022
Set type: genes taking part in a curated pathway
Resource: https://reactome.org/download-data

Genes (9):
NGF, MCF2, ARHGDIA, LINGO1, OMG, NGFR, RHOA, MAG, RTN4
